# TG(22:6(4Z,7Z,10Z,13Z,16Z,19Z)/15:0/22:6(4Z,7Z,10Z,13Z,16Z,19Z))

Organism: Homo sapiens
Source: Harmonizome dataset HMDB Metabolites of Enzymes
Set type: metabolite
Association: protein-metabolite associations by manual literature curation
Measurement: association by literature curation

Genes (34):
APOA1, APOA4, APOA5, APOB, APOC3, APOE, CD36, CEL, CES1, CETP, CPT1A, CPT1B, CPT2, DGAT1, DGAT2, LIPA, LIPC, LIPE, LIPF, LIPG, LPL, MGLL, MOGAT1, MOGAT2, MOGAT3,
MTTP, P4HB, PLB1, PNLIP, PNLIPRP1, PNLIPRP2, PNPLA3, PNPLA4, SLC27A1

Link: http://www.hmdb.ca/metabolites/HMDB55895
